# bud morphology: abnormal (hydroquinone)

Organism: Saccharomyces cerevisiae S288C
Source: Saccharomyces Genome Database phenotype annotations

Genes whose perturbation gives this phenotype (1):
- SWE1 (tyrosine protein kinase SWE1): null, classical genetics, hydroquinone induced formation of elongated buds is abolished PMID:20467201

Parent terms: is a bud morphology: abnormal
